Organism: Homo sapiens
Source: Enrichr library Jensen DISEASES
Set type: genes associated with a disease
Resource: http://diseases.jensenlab.org/

Genes (37):
- CYP24A1 (cytochrome P450 family 24 subfamily A member 1)
- SOX17 (SRY-box transcription factor 17)
- HSF4 (heat shock transcription factor 4)
- UMOD (uromodulin)
- CHRM4 (cholinergic receptor muscarinic 4)
- KLK3 (kallikrein related peptidase 3)
- BCKDHA (branched chain keto acid dehydrogenase E1 subunit alpha)
- SLC5A4 (solute carrier family 5 member 4)
- PCDH8 (protocadherin 8)
- CHRM3 (cholinergic receptor muscarinic 3)
- OGA (O-GlcNAcase)
- CRP (C-reactive protein)
- SUMF2 (sulfatase modifying factor 2)
- B2M (beta-2-microglobulin)
- SMOX (spermine oxidase)
- NHS (NHS actin remodeling regulator)
- ALB (albumin)
- NPHS1 (NPHS1 adhesion molecule, nephrin)
- CXCR1 (C-X-C motif chemokine receptor 1)
- LCN2 (lipocalin 2)
- KSR1 (kinase suppressor of ras 1)
- SAMHD1 (SAM and HD domain containing deoxynucleoside triphosphate triphosphohydrolase 1)
- NUMA1 (nuclear mitotic apparatus protein 1)
- P3H2 (prolyl 3-hydroxylase 2)
- SLC5A5 (solute carrier family 5 member 5)
- CD79A (CD79a molecule)
- ADCY10 (adenylate cyclase 10)
- UBAC1 (UBA domain containing 1)
- SLC5A2 (solute carrier family 5 member 2)
- TLR4 (toll like receptor 4)
- PAQR7 (progestin and adipoQ receptor family member 7)
- CXCL8 (C-X-C motif chemokine ligand 8)
- MCU (mitochondrial calcium uniporter)
- RUSF1 (RUS family member 1)
- CD248 (CD248 molecule)
- UPK1A (uroplakin 1A)
- SNORA70 (small nucleolar RNA, H/ACA box 70)

Gene list: Acute cystitis
